ZFY (zinc finger protein Y-linked)
Homo sapiens, DoRothEA, low-confidence levels D and E

Confidence scale: A (highest, curated) to E (lowest, predicted from motifs or co-expression)

Confidence E, positive mode of regulation (52):
AMER2, ANOS1, ARSD, B3GLCT, CA5B, CADPS, CD99, CELA3A, CRNN, CTRB1, CYP11B1, DDX3X, DDX3Y, DDX43, EIF1AX, EIF1AY, EIF2S3, FASTKD5, GATD3, GSTM1, HSD11B1, KDM5C, KDM5D, KDM6A, LDHC,
MAP7D2, MMP3, MTRNR2L1, MUC7, NLGN4Y, NOX5, NPIPB15, PNPLA4, PRSS2, PUDP, REG1B, RPS4X, RPS4Y1, SFTPA2, SLITRK4, SMC1A, SPESP1, SPRR3, SYAP1, TLX1, TMSB4Y, UBA1, USP9Y, UTY, ZBED1,
ZFX, ZRSR2
